Organism: Homo sapiens
Source: Harmonizome dataset GlyGen Glycosylated Proteins
Set type: glycan
Association: protein-ligand (chemical) associations curated from protein association studies
Measurement: association by literature curation

Genes (50):
LGALS3BP HPX SERPINC1 LTF CFH SIGLEC7 IGHG4 APOH ACE2 IGHM ITIH2 VTN IGHG1 CD14 SERPINA7 APOD IGHE AFM IGHA2 CP JCHAIN HP CD40LG SERPING1 IGHD
A1BG PTGDS KLK3 THBS1 F11 SIGLEC5 AHSG F3 CLU CSN1S1 APOB F2 ITIH4 BTF3P11 IGHG3 CFI IGHG2 SERPINA1 BTN1A1 PIGR IGHA1 IL2 KNG1 LRG1 ORM1

Set: G22140GZ
Link: https://glygen.org/glycan/G22140GZ
